clathrin-coated vesicle membrane
Dictyostelium discoideum, Gene Ontology annotations

The lipid bilayer surrounding a clathrin-coated vesicle.

Identifier: GO:0030665
Parent terms: is a coated vesicle membrane; part of clathrin-coated vesicle
Child terms with annotated genes: trans-Golgi network transport vesicle membrane (8); clathrin vesicle coat (15); clathrin-coated endocytic vesicle membrane (7)
Aspect: cellular component
Evidence codes: IEA electronic annotation

Genes annotated directly: located in, IEA (6):
- ap1b1 (adaptor-related protein complex 1, beta 1 subunit)
- ap1g1 (AP-1 complex gamma 1 subunit)
- ap1s1 (adapter-related protein complex 1 sigma 1B subunit)
- ap1s2 (sigma adaptin)
- apm1 (clathrin-adaptor medium chain AP-1)
- vti1A (v-SNARE family protein)

Further genes annotated to more specific terms (10):
- ap2a1-1 (adaptor-related protein complex 2, alpha subunit)
- ap2a1-2 (adaptor-related protein complex 2, alpha subunit)
- ap2s1 (adaptor-related protein complex 2, sigma 1 subunit)
- apm2 (clathrin-adaptor medium chain AP-2)
- chcA (clathrin heavy chain)
- clc (clathrin light chain)
- DDB_G0270238 (hypothetical protein)
- DDB_G0281235 (hypothetical protein)
- DDB_G0287325 (hypothetical protein)
- epnA (hypothetical protein)
